abnormal medulla oblongata morphology
Mus musculus (genes given as human orthologs), Harmonizome dataset MPO Gene-Phenotype Associations

any structural anomaly in the most caudal region of the brainstem that lies directly rostral to the spinal cord; includes regions responsible for autonomic functions such as digestion, breathing and control of heart rate (Mammalian Phenotype Ontology, MP_0000846)

Link: http://www.informatics.jax.org/searches/Phat.cgi?id=MP:0000846
Set type: phenotype
Association: gene-phenotype associations from phenotyping studies of knockout mice
Measurement: association by various assays depending on phenotype

Genes (23):
- OLIG3 (oligodendrocyte transcription factor 3)
- KDM6B (lysine demethylase 6B)
- GLI3 (GLI family zinc finger 3)
- NDUFS4 (NADH:ubiquinone oxidoreductase subunit S4)
- BHLHE22 (basic helix-loop-helix family member e22)
- UNC5C (unc-5 netrin receptor C)
- RORA (RAR related orphan receptor A)
- ATRN (attractin)
- ZNF423 (zinc finger protein 423)
- PHOX2B (paired like homeobox 2B)
- MYCN (MYCN proto-oncogene, bHLH transcription factor)
- GALC (galactosylceramidase)
- POU4F1 (POU class 4 homeobox 1)
- CACNA2D2 (calcium voltage-gated channel auxiliary subunit alpha2delta 2)
- KIFAP3 (kinesin associated protein 3)
- SCUBE1 (signal peptide, CUB domain and EGF like domain containing 1)
- DCC (DCC netrin 1 receptor)
- VAC14 (VAC14 component of PIKFYVE complex)
- DBX1 (developing brain homeobox 1)
- UBE4B (ubiquitination factor E4B)
- NTN1 (netrin 1)
- KIF2A (kinesin family member 2A)
- UCHL1 (ubiquitin C-terminal hydrolase L1)
